Organism: Homo sapiens
Source: Harmonizome dataset TargetScan Predicted Nonconserved microRNA Targets
Set type: microRNA
Association: target gene-microRNA associations predicted using nonconserved miRNA seed sequences
Measurement: association by computational motif search

Genes (48):
- PIKFYVE (phosphoinositide kinase, FYVE-type zinc finger containing)
- DNAJC12 (DnaJ heat shock protein family (Hsp40) member C12)
- RRM2 (ribonucleotide reductase regulatory subunit M2)
- MPC2 (mitochondrial pyruvate carrier 2)
- DDX46 (DEAD-box helicase 46)
- NDUFAF8 (NADH:ubiquinone oxidoreductase complex assembly factor 8)
- SLAIN2 (SLAIN family member 2)
- HLF (HLF transcription factor, PAR bZIP family member)
- FOXRED2 (FAD dependent oxidoreductase domain containing 2)
- GSTM3 (glutathione S-transferase mu 3)
- MEAK7 (MTOR associated protein MEAK7)
- CYP1B1 (cytochrome P450 family 1 subfamily B member 1)
- FBXW8 (F-box and WD repeat domain containing 8)
- IPMK (inositol polyphosphate multikinase)
- CHSY1 (chondroitin sulfate synthase 1)
- MDFIC (MyoD family inhibitor domain containing)
- KLHL26 (kelch like family member 26)
- CNTN4 (contactin 4)
- ARCN1 (archain 1 coat protein complex I subunit delta)
- PPIL3 (peptidylprolyl isomerase like 3)
- MAST3 (microtubule associated serine/threonine kinase 3)
- TM2D3 (TM2 domain containing 3)
- USF3 (upstream transcription factor family member 3)
- EIF2AK3 (eukaryotic translation initiation factor 2 alpha kinase 3)
- PLPPR1 (phospholipid phosphatase related 1)
- FST (follistatin)
- IFRD2 (interferon related developmental regulator 2)
- EFR3A (EFR3 homolog A)
- PYCR3 (pyrroline-5-carboxylate reductase 3)
- WTAP (WT1 associated protein)
- RABL3 (RAB, member of RAS oncogene family like 3)
- MCM9 (minichromosome maintenance 9 homologous recombination repair factor)
- SLC30A4 (solute carrier family 30 member 4)
- RNF222 (ring finger protein 222)
- SYT16 (synaptotagmin 16)
- CNR1 (cannabinoid receptor 1)
- SPI1 (Spi-1 proto-oncogene)
- METAP2 (methionyl aminopeptidase 2)
- BRF2 (BRF2 general transcription factor IIIB subunit)
- PTPDC1 (protein tyrosine phosphatase domain containing 1)
- ZNF461 (zinc finger protein 461)
- NUDT10 (nudix hydrolase 10)
- TJP2 (tight junction protein 2)
- RERE (arginine-glutamic acid dipeptide repeats)
- STX3 (syntaxin 3)
- EMILIN3 (elastin microfibril interfacer 3)
- TMEM87B (transmembrane protein 87B)
- SUV39H1 (SUV39H1 histone lysine methyltransferase)

Set: hsa-miR-4788
Link: http://www.targetscan.org/cgi-bin/targetscan/vert_70/targetscan.cgi?mirg=hsa-miR-4788
